Structure: P7.a
Species: Caenorhabditis elegans
Database: WormBase anatomy annotations
Description: descendent cell of P7, anterior
Identifier: WBbt:0006883
Parent terms: is a post-embryonic cell

Genes expressed here (6):
- ceh-6 (Homeobox protein ceh-6): WBPaper00004617
- cki-1 (Cyclin-dependent kinase inhibitor 1): WBPaper00003201
- mab-5 (Homeobox protein mab-5): WBPaper00001798
- nlp-26 (Neuropeptide-Like Protein): WBPaper00059670
- pig-1 (Maternal embryonic leucine zipper kinase): uncertain, WBPaper00027680
- ref-2 (Zinc finger transcription factor ref-2): WBPaper00005355
